# Hspc-1, Blood

Organism: Mus musculus
Source: singleCellBase
Tissue: Blood

Markers, PMID 31406379 (1):
Ifitm1

Subtypes: HSPC-1
Papers: The E3 ubiquitin ligase SPOP controls resolution of systemic inflammation by triggering MYD88 degradation
